Compound: 5a-androstan-3b-ol
Species: Homo sapiens
Database: DSigDB
Evidence: PubChem bioassay activity

Targets (2):
- ESR1 (estrogen receptor 1): Potency 5.308 uM; Potency 10.6822 uM; Ratio Potency (uM) 12.4423 uM
- AR (androgen receptor): Potency 13.3332 uM
